Organism: Schizosaccharomyces pombe
Source: PomBase single-locus phenotype annotations

Genes whose perturbation gives this phenotype (2):
- mob1 (Sid2-Mob1 kinase complex regulatory subunit Mob1): mob1delta (deletion, microscopy) PMID:10769201
- klp9 (kinesin-6 family microtubule motor protein Klp9): klp9-deltaCC1 (partial_amino_acid_deletion, Not assayed or wild type, microscopy) PMID:31089172; klp9-deltaCC2 (partial_amino_acid_deletion, Not assayed or wild type, microscopy) PMID:31089172

Phenotype: normal protein localization to nucleus during mitotic interphase
A cell phenotype observed in the vegetative growth phase of the life cycle in which the localization of a protein to the nucleus is normal (i.e. indistinguishable from wild type) during interphase of the mitotic cell cycle.
Identifier: FYPO:0006919
Synonyms: normal protein localisation to nucleus during mitotic interphase; normal protein localization to nucleus during mitotic interphase during vegetative growth
Parent terms: is a normal protein localization to nucleus during vegetative growth
